Organism: Homo sapiens
Source: Enrichr library ARCHS4 TFs Coexp
Set type: genes whose expression correlates most with the named gene across public RNA-seq samples
Resource: http://amp.pharm.mssm.edu/archs4

Genes (299):
ABCC1, ABCD1, ABL1, ACIN1, AHRR, AKT1S1, AMPD3, ANAPC2, ANKRD52, AP1B1, AP2A1, AP3D1, AP5Z1, APH1A, ARFGAP1, ARHGDIA, ARHGEF11, ARHGEF2, ATF3, ATF4, ATP13A1, ATP13A3, ATP6V0C, ATXN1L, ATXN2L,
ATXN7L3, AXIN1, B4GALT5, BAG6, BAX, BCL3, BRD2, BRPF3, CAMTA2, CARM1, CCDC9, CD68, CDC37, CDK11B, CEBPB, CENPB, CH507-9B2.1, CHERP, CHMP4B, CHST11, CIC, CIZ1, CLASRP, CLCN7, CLPTM1,
CLUH, CNOT3, CPSF7, CREG1, CRTC2, CSNK1D, CSNK1G2, CSRNP1, CTSD, CTSL, CTSZ, CXCL3, CXCL8, DAZAP1, DCAF15, DHX38, DIAPH1, DLST, DNAJC5, DNM2, DOT1L, DPP7, DUSP5, DVL1, E2F4,
EHBP1L1, EHD1, EIF3A, EIF3B, EIF4G1, ELK1, ELL, EMD, EMILIN2, EPOP, ERF, FAM168B, FBRS, FBXL19, FBXW5, FHOD1, FLII, FLNA, FOSL2, FURIN, FZR1, GAA, GANAB, GATAD2A, GCN1,
GGA3, GLYR1, GNA12, GNB1, GNB2, GPR84, GRAMD1A, GRINA, GRN, GSK3A, GTPBP2, HCFC1, HDGF, HIRA, HMGXB3, HNRNPL, HNRNPUL2-BSCL2, HYOU1, ICAM1, IER3, ILRUN, INF2, INPPL1, INSIG1, INTS1,
IRAK1, IRAK2, KDM5C, KDM6B, KHSRP, KLF16, KMT2B, LAMP1, LASP1, LHFPL2, LMNB2, LRFN4, MAFK, MAN2B1, MAP2K1, MAP2K2, MAP7D1, MAPKAPK2, MED15, MEF2D, METRNL, MGAT1, MGAT4B, MGRN1, MMP14,
MMP19, MOGS, MSC, MYO9B, NACC1, NCOR2, NELFB, NEURL4, NFE2L1, NFKB1, NFKB2, NFKBIE, NOP9, NPLOC4, NUCB1, NUFIP2, OGFR, P4HB, PABPC4, PDE4A, PES1, PFKFB3, PGAP6, PGD, PI4K2A,
PIEZO1, PIM3, PKN1, PLAUR, PLEKHM2, PLEKHO2, PLXND1, PNP, PNPLA6, POM121, PPARD, PPIF, PPP1R12C, PPP1R18, PPP1R9B, PPP6R1, PRPF19, PRRC2A, PSAP, PSMD3, PTBP1, PTPN1, PTPN23, RAB35, RAB3IL1,
RAB5C, RAB7A, RABL6, RAPGEF1, RELA, RELB, RELT, REXO1, RNF19B, RNF40, RPS6KA4, RPTOR, SART1, SBNO2, SCAF1, SDF4, SEC16A, SENP3, SETD1A, SF1, SH2B3, SH3BP5L, SIRPA, SLC15A3, SLC16A3,
SLC36A1, SLC39A7, SLC43A3, SLC4A2, SLC6A6, SLC7A11, SLC9A1, SMCR8, SMG5, SNX8, SNX9, SPHK1, SPINDOC, SQSTM1, SRC, SRF, SRRT, SRXN1, STK11, STK35, STK40, STRN4, SUPT6H, SYMPK, SZRD1,
TAOK2, TESK1, TEX261, TFE3, TGFB1, TICAM1, TMEM259, TMEM63B, TNFRSF10D, TNIP1, TOM1, TPCN1, TRAF7, TRAPPC10, TRIM25, TRIM28, TRIP10, TRPM2, TTC7A, TTYH3, U2AF2, UBE2M, UBE2Z, UBR4, UPF1,
USF2, USP12, USP19, USP36, VAC14, VARS1, VPS37C, WASHC2A, WDR1, WDR81, XAB2, YBX1, YKT6, ZC3H12A, ZDHHC5, ZFAND3, ZMIZ2, ZMYND15, ZNF316, ZNF598, ZNF646, ZNF777, ZNF787, ZNF865

Gene set: MAFG human tf ARCHS4 coexpression
